Norethisterone acetate
Homo sapiens, DSigDB

Evidence: approved drug, PubChem bioassay activity

Targets (7):
- CYP19A1 (cytochrome P450 family 19 subfamily A member 1): Potency 26.6032 uM
- AR (androgen receptor): Ratio Potency (uM) 0.0129418 uM; Potency 0.0211 uM; Potency 0.0674 uM
- ESR1 (estrogen receptor 1): Potency 0.0944 uM; Potency 0.3378 uM; Ratio Potency (uM) 0.42485 uM
- PGR (progesterone receptor)
- NR3C1 (nuclear receptor subfamily 3 group C member 1): IC50 0.646 uM; Potency 2.1314 uM
- CYP2C19 (cytochrome P450 family 2 subfamily C member 19): IC50 0.8 uM
- TDP1 (tyrosyl-DNA phosphodiesterase 1): Potency 8.4144 uM; Potency 11.8856 uM
